Organism: Homo sapiens
Source: Harmonizome dataset GeneSigDB Published Gene Signatures
Set type: PubMedID
Association: gene-PubMedID associations by PubMedID of publication reporting gene signature
Measurement: association by data aggregation

Genes (21):
- ARF4 (ARF GTPase 4)
- CD74 (CD74 molecule)
- CDKN3 (cyclin dependent kinase inhibitor 3)
- CKS2 (CDC28 protein kinase regulatory subunit 2)
- COL6A1 (collagen type VI alpha 1 chain)
- CTSL (cathepsin L)
- DUSP6 (dual specificity phosphatase 6)
- FABP7 (fatty acid binding protein 7)
- GDF15 (growth differentiation factor 15)
- GET4 (guided entry of tail-anchored proteins factor 4)
- H2AJ (H2A.J histone)
- HR (HR lysine demethylase and nuclear receptor corepressor)
- ITGB5 (integrin subunit beta 5)
- MYADM (myeloid associated differentiation marker)
- MYL6 (myosin light chain 6)
- NCK2 (NCK adaptor protein 2)
- PGK1 (phosphoglycerate kinase 1)
- RRAGD (Ras related GTP binding D)
- THBD (thrombomodulin)
- TYRP1 (tyrosinase related protein 1)
- UBE2S (ubiquitin conjugating enzyme E2 S)

Gene list: 15900300-Table3
Study: PMID:15900300
Link: http://genesigdb.org/genesigdb/signaturedetail.jsp?signatureId=15900300-Table3
